absent metanephros
Mus musculus, Mouse Genome Informatics, Mammalian Phenotype annotations of single-gene genotypes

absence of the primordium of the permanent kidney, which develops later than and caudal to the mesonephros, from the mesonephric duct and nephrogenic cord

Identifier: MP:0011366
Synonyms: absent hind kidney; absent metanephra; absent metanephroi
Parent terms: is a abnormal metanephros morphology

Genes whose perturbation gives this phenotype (8):
- Lhx1 (LIM homeobox protein 1): Lhx1<tm1Bhr>/Lhx1<tm1Tmj> PMID:15930111
- Six1 (sine oculis-related homeobox 1): Six1<tm1Mair>/Six1<tm1Mair> PMID:12834866
- Fgfrl1 (fibroblast growth factor receptor-like 1): Fgfrl1<tm1True>/Fgfrl1<tm1True> PMID:19715689
- Wt1 (WT1 transcription factor): Wt1<tm1Mlh>/Wt1<tm1Mlh> PMID:18040647
- Pax2 (paired box 2): Pax2<tm1Pgr>/Pax2<tm1Pgr> PMID:8575306
- Osr1 (odd-skipped related transcription factor 1): Osr1<tm1Jian>/Osr1<tm1Jian> PMID:16223478; Osr1<tm1Jian>/Osr1<tm1Jian> PMID:16790474
- Lamc1 (laminin, gamma 1): Lamc1<tm1Umr>/Lamc1<tm1Umr> PMID:12015298
- Grem1 (gremlin 1, DAN family BMP antagonist): Grem1<tm1Azun>/Grem1<tm1Azun> PMID:15201225
